Disease: familial scaphocephaly syndrome, McGillivray type
Species: Homo sapiens
Database: GenCC gene-disease validity submissions
Identifier: MONDO:0012307

Genes (1):
- FGFR2 (fibroblast growth factor receptor 2): strong (autosomal dominant, Genomics England PanelApp); supportive (autosomal dominant, Orphanet) PMID:16061565
